# hsa-miR-4729

Organism: Homo sapiens
Source: Harmonizome dataset TargetScan Predicted Conserved microRNA Targets
Set type: microRNA
Association: target gene-microRNA associations predicted using conserved miRNA seed sequences
Measurement: association by computational motif search

Genes (1239):
SLC36A1, KCTD21, TMEM62, HOOK1, NOP14, KLHL1, TCTN2, GULP1, ARL15, PDGFRA, NUP43, PLEKHH2, ALKAL2, PPP1R12B, MYRIP, SLC38A4, SLC10A2, BRME1, ILRUN, SFMBT2, CACNB4, SNAP25, SNX4, OLFM4, ZNF710,
DCUN1D5, CD1B, ABCC4, ERBB4, TOLLIP, IRF2, ARGLU1, MMGT1, OVOL2, SHC4, GPR84, MPC1, SDCCAG8, SCD5, OGT, SERINC1, TIGD2, MTRF1, NUP98, OGFRL1, ELN, UBE4A, TBCA, SLC24A4, IGSF11,
TMEM45A, FOXO4, SLC35E1, MB21D2, TNS1, UBE2Z, THRAP3, ZBTB49, CDH9, MEGF9, SLC6A1, P3H1, HNF4G, LIPC, MEOX2, MAPKAP1, IL7, RB1CC1, PTH, ANKRA2, SEM1, DLGAP1, PLAC8L1, TRIM9, CHCHD7,
ZYG11B, PDAP1, MYADM, SEC14L1, TMEM131, PHF6, TRIM58, HTATIP2, ERO1B, LARGE1, AQP6, EDN2, MRPS28, CDH2, PIK3C2B, PAFAH1B2, TICAM2, TMPRSS15, MED8, SEC16B, KRT72, MYRF, LRFN5, LOX, FRAS1,
GDA, ITFG1, PI4K2B, ORC6, TMED7-TICAM2, EXPH5, CS, SLC17A1, HIRA, SIPA1L2, ZNF512, NRIP1, IL10, CCDC22, ZMYND11, SHLD2, RPE, SLC25A26, CLASP1, HOXB2, MAP3K2, CCDC39, SREBF2, YOD1, XDH,
ATP6V1B2, CRLF1, GPR180, PSME2, NKAIN2, KCNA4, USP14, INPP1, SLC45A1, SORCS3, PREP, SPINK8, HDAC7, CABP7, MORC3, ZNF385C, TPK1, BRI3, DCAF15, NUMB, IDNK, BDNF, TIMM9, TDRD5, CEP19,
LDLRAP1, UBP1, EHHADH, C1orf116, MEP1A, CPED1, GABRB2, AUNIP, SCYL3, PLEKHA5, DMXL2, ZNF512B, SANBR, ABAT, FKBP15, ANKS1A, RTN1, RGS6, MAP6, NTF3, KLHL5, FBXO36, INPP5E, FAM199X, TRUB1,
KHDRBS2, B3GALNT2, TCHH, CELF4, AKAP5, E2F6, HDX, BBX, GINS3, NCAPD2, MKLN1, SLC41A2, RTL8A, ZNF300, PCNP, SLC35F1, DCP2, DCTN6, UBE2G1, AMOTL1, BMAL1, KCNMA1, COL11A1, MTOR, B4GALT1,
PRSS56, LIMS1, CBFA2T2, PAIP1, TMED10, PRDM8, FNDC3B, SLC30A4, SH3BGRL2, EDEM1, ZBTB43, SEPTIN9, COX4I1, HELLS, GASK1B, FAM162B, COG3, DUSP3, AK5, BOC, TRIM3, NFKB1, MROH8, DLL1, DAZ3,
DAZ2, DAZ1, DAZ4, RPRM, ABCA13, R3HDM1, NRSN1, EFR3B, DZIP3, CSMD1, REPS2, MCM4, BTD, FCGR1A, PCOLCE, ELAVL1, TBX5, MARS1, TMEM41A, WBP11, LY6D, ADGRL2, CA5B, DMRTA2, IL33R,
EXTL3, NUP85, RNF19A, HTR2C, C5orf15, LDAH, C10orf90, UBR2, TGM3, ANKRD46, TIE1, NALF2, CCDC9B, USP13, PTGER3, ZNF185, WASF1, WNK1, OLIG2, CMYA5, HUWE1, IDH1, EGFR, USP28, SRF,
TIMM17A, MBD2, SLC25A12, ZNF638, UBXN4, OTP, ERH, ZNF516, ST6GAL1, MAP3K4, EXOC7, ZNF32, FGFR2, PLD5, FAM24B, EIF2AK4, FIGN, LRP1B, FAM217A, LSM12, HOXA10, MTCH1, CHP1, MAML1, VTI1B,
KCNN4, CDH13, UHRF1, SMAD7, SLC71A2, INPP5B, RP2, WDR26, HOXB4, ALDH8A1, RAB3IP, BIRC6, MRPL52, TXNDC5, RAI2, ALDH7A1, PIGU, DNAJC5, IRF6, AGK, DEPDC1, RERG, FBXO21, UBE2QL1, ALX1,
RBM14-RBM4, ALG6, FERMT2, SPHKAP, CHST13, TEAD1, SNURF, KDM7A, CLIC5, PARG, CEP76, CFAP299, CCNYL1, NOVA1, IRS2, RBM4, KHSRP, RIMBP2, PKP4, INSM2, DNER, SLC6A6, SNRPN, PEX12, ZFP2,
ARMC12, RTL8C, ABCC12, BZW2, ARID1A, SLC25A32, LRP2, SERP2, ZFP14, CDC42SE2, PTBP3, UBR5, POLR1F, ERLIN2, JAZF1, CFAP43, MYO6, PSME4, LPIN1, NCOA6, SMIM17, MYCBP2, CHURC1, HOXD9, FBXO32,
GNG2, UQCRB, PPP6R2, GABPA, UBE2K, CRY2, RNF44, PSMC2, CCDC63, GBF1, CSRP3, NYAP2, ENPP4, PLPPR4, SYCP2, RHOBTB1, POP5, MRAP2, ENO4, EPB41L1, MGA, GPC2, TDP2, TUBB, AP1S2,
FUT9, PPP1R3C, MSANTD4, IRX3, NABP2, BRPF3, MTX3, RPS19BP1, CD276, PPARD, DNM1L, DIPK1A, MSMO1, ITPR1, SLC1A2, ADD3, PHACTR2, CD247, KDSR, LIN7C, EWSR1, HSD17B12, DDX5, VWC2, PGM2,
DCAF10, YEATS4, MBTPS2, ANKRD34A, STAU1, RNF168, ADAMTS7, ERAS, HCFC2, TEX261, TMEM47, MED26, FUBP1, ELAPOR2, ABL2, TMED5, TAC4, NUFIP1, ATL3, HECW1, RPL37, RNF38, UVRAG, CA10, ATP11C,
RNF216, CST11, CDX2, CCDC120, SAA2, RNF144B, RPL37A, C2CD4C, GUCY1B1, HSD17B11, DNAJB6, GRM8, NWD2, RNF39, HIPK3, TUSC3, DCUN1D4, HIVEP2, FKBP9, SLC7A14, CLMN, SSBP4, PABIR1, BASP1, RBM25,
FAM219B, SKI, TMEM67, ZNF3, DACT3, APOB, STAG3L4, CALD1, NT5M, CPSF7, TBC1D8B, RAB2A, SCN5A, DENND5B, LRRC55, VDR, CASP2, TNRC6B, FOXD2, TRIM63, CXCL12, B4GALT6, ATP2B1, BTBD7, LY6G6C,
MACROD2, YWHAH, PSMG4, SH2D4B, TM2D3, ARHGAP20, KIAA1549, ME3, PIK3R6, HOXB5, FBXO9, TRIL, TCF7L2, EIF4A1, ING1, STXBP4, RPL15, SPATA31D1, ALX4, ZNF384, TRAK2, SAMD5, STARD13, KIF1A, PCDH9,
SENP3, TRPV4, UBE2F, VAMP2, C16orf95, HOXC9, ALDOC, DLGAP4, MYLK2, HOXA4, MAB21L1, CBX5, FRAT1, SMYD1, SLC8A1, SNX13, ST8SIA2, NET1, PHB1, RASSF8, CAPS, FAXC, HECTD3, UNC13C, KITLG,
ADAMTS1, GOLGA2, ATG7, CPEB2, PDK1, SLITRK2, IGSF1, TBX2, KIAA1217, ZCCHC10, CYP26B1, PPP1R14C, PCDH10, AQP2, CMTM4, ZKSCAN2, TIMM10B, CHTF8, IL23R, ANKRD40, GAREM2, SYNGR1, SHISA5, ADCYAP1R1, TANC2,
PLCXD3, PEX5, REXO1, ATP2B2, NCDN, HOXC10, AZIN1, LRP1, TBC1D12, PNN, KCNK15, HNRNPUL1, EEF1AKMT2, TENM4, STOML1, SNX6, TMEM198, CD160, MED13L, PRR12, SETBP1, PAQR9, ADIPOR2, FLRT2, IPMK,
GRIN3A, PRM1, PRKCSH, RFX4, ASH1L, PXDN, FXYD7, SUGP2, TENM1, KDM5C, GNPTG, CCT6B, SENP6, ANKRD17, RUNDC3A, LOC81691, THUMPD1, STAM, CBLN2, PPM1A, JADE1, FAM76B, PKIG, QDPR, TCF12,
IRX1, TMEM184C, ABRAXAS2, SCAI, VCL, ZNF341, PCGF2, GABRA4, SPIDR, RC3H1, TNPO1, GPCPD1, BEND4, TMEM164, SCNN1A, SFRP4, PCDH18, ZC3H6, HIPK2, PMEPA1, MARVELD3, AFF1, VPS8, PID1, SKIDA1,
EIF2AK3, TVP23C, FBXO28, FKBP7, KCNT2, C5orf63, MADD, PAICS, P3H4, CYB561, CNOT2, HSPA5, HNRNPDL, KCNQ3, UBE4B, UBE2D2, NEK6, TULP4, NPAS3, URGCP, DNAJB8, RBM8A, BMP7, LIMD2, RNF7,
SLC2A13, NUDT3, PPIL4, MOSPD1, RPS10-NUDT3, PANK3, WDR43, TRAPPC13, TMEM132E, MRPS27, ENHO, PNKD, CYLD, GJB4, MARCHF7, PDIA3, ATP5MJ, ZRANB1, TEK, ASB7, PDS5A, SATB1, BTG1, NHSL3, CDH22,
SFI1, FOXO1, EIF3I, FARS2, LYPLA1, THEMIS, TNS3, FBXO6, ACIN1, EDEM3, SEC23B, CCM2L, MYT1L, DTX2, IQCF3, UTY, SNRPD1, AFF3, KIF16B, GRINA, SUN1, UQCR10, LCK, PGGT1B, MARCKSL1,
SLC39A8, NOL3, APOA2, CILP, N4BP1, ZNF579, RSPH14, HSPB6, MINAR1, TRIP12, ARLN, TMEM33, USP15, MRPS16, ACVR2A, FAM120C, SPAG9, ATMIN, CFL1, CLDN4, ZNRF2, FZD8, INTS6, PARD6B, TNFRSF9,
TBX15, SNX9, FOSL2, LYLDT1, FBN1, SYNPO, TMEM208, GSK3B, GABRG2, ADCYAP1, SP8, SDK2, VAMP4, SNAP23, NCF1, SLC5A1, WNT11, CCNG2, HIF1AN, VSNL1, NUP153, NUS1, ECM2, SHMT2, MON2,
DOCK4, NRBF2, PRICKLE1, UTP23, ARHGAP5, SNCA, CRKL, TMEM53, SLC27A3, ZFC3H1, SARS2, TRIM44, DOCK3, ARL8A, CCDC47, CCN1, NADK, POMGNT2, EIF4B, GJC1, MROH7, OAZ2, UBQLN4, ITGBL1, CLN3,
ETNK1, SLBP, MIER3, PIP5KL1, IFIT2, ARHGAP10, TOR1AIP1, F11R, TMEM178B, IL1A, SLC6A11, KIF21A, KCNK3, PDGFRL, RAB8A, NEUROD2, PRDX6, GK, INTS3, CNOT6L, FOXA2, DTX1, ERRFI1, BCL11A, CHST1,
GPR65, TAPT1, ACOX1, IREB2, VPS37D, IMP3, NPM1, NLN, USP9X, HNRNPA1, CYP24A1, AEBP2, CSRNP3, ARHGAP26, SLC40A1, CLK4, NR2F6, B3GLCT, ZNF793, FDX1, FOXA1, RBM18, POLR2J3, TLR9, SNAPC1,
PFKM, SSR3, OTUB1, HSF5, PFDN5, YTHDC1, BLMH, SETX, KLHL14, SLC4A4, MAP2, ULK2, FOXP1, SKAP2, TOMM70, LRRC8D, CDKL2, KANK2, CHAF1A, PDE4DIP, CPSF6, BCAM, CFAP20DC, ERCC6, SYNGR2,
GPBP1, RBMXL2, NUP160, NPTX1, BET1, ZNF618, ATP1B1, EEFSEC, HAPLN3, ADGRB3, MTF2, CBX7, BPTF, ZNF644, AMPD3, SYNDIG1, GABBR2, LRRTM2, DTX4, EIF4E, ABI2, LSM8, OTX2, WWC1, MYEF2,
PDIA6, CDH6, EPN1, TBC1D1, TMEM260, SUDS3, TMEM201, RHBDF1, GLYR1, TNIK, KRT85, CEBPG, FRS2, RPRD1B, RUMY1, MYL3, RTN3, USP25, MAL2, KLF12, C2CD5, GPM6A, RGS4, RIC8B, ZNF706,
HS3ST4, GPR155, ZMAT3, FAR1, PCBP3, RTL8B, GCSAM, C1GALT1, SYAP1, NEK7, AS3MT, IKZF1, CYSTM1, CYCS, METAP2, ZBTB34, RPS6KA3, CORO1C, PPARGC1B, ORC4, NEBL, MTF1, SORBS1, RIMS1, SPIRE1,
SREK1IP1, GRIA4, LMTK2, USP22, DTX3L, PRICKLE2, DYRK1A, CYB5R1, PPP2R2A, BPNT2, TMEM207, ZNF292, HUNK, SPIN1, SLC30A8, ARHGAP35, TAB3, CCDC169-SOHLH2, PAPOLG, SOHLH2, PKIB, CMPK1, STC2, MARCHF9, PHAX,
SLC35H1, NIPAL3, PRP4K, RORA, LMO3, KLHL32, VPS41, TMEM178A, ERCC4, CD248, H3-3B, IPO7, SLC16A6, LGSN, ACSL5, ZFPM2, FZD1, KCNH8, RHO, SIX3, TCF20, CACNG2, SLC2A1, GK5, BMPR1B,
SNAP91, FCRL4, SYT14, VCAN, UBE2D3, RABL3, INTS2, DIO2, KIAA0408, DPP10, BMPR1A, ARL3, FOXP2, CREB5, GNG10, TFRC, DNAJC25-GNG10, ATXN7L1, HSPA12A, PARVA, NEGR1, APC, JMY, RALB, KMT2A,
GZF1, ANO5, STX12, HPS1, ZFHX3, NRARP, CPD, ALG9, EIF4E3, ZXDB, RANBP17, CLLU1, COX11, MIMS1, ERLEC1, VPS13C, MAP10, ZNF148, DNAJB14, CSNK1A1, CDC50B, PTBP2, GREM2, OLIG3, ATP8A1,
GSG1L, SPPL3, RNF220, DSEL, C17orf75, LSM14A, SART3, MARCKS, TMX1, TP53INP1, SAMD12, KCNQ5, RALBP1, GXYLT1, DBN1, CDC50A, VGLL3, SPRYD7, ZFP36L2, STYX, GARRE1, TMEM138, PTAR1, AK4, NCOA3,
PDP1, TRPM8, SPNS2, PTGFR, NR3C2, NEXMIF, OPCML, LIN54, STEAP2, CPLX1, CCNE2, FBXW2, ATXN3, QKI, CLTC, PDSS2, ZMIZ1, ZNF248, NR2C2, ITGA2, KCNN3, TMCC1, RAB39B, SHE, ZNF236,
AASS, METTL8, ZBED4, FOXO3, ARID1B, SYNCRIP, MAPK1, TMBIM6, POF1B, NRXN3, BACH2, VEZF1, RAP2B, NSL1, IPO5, FRMPD4, RAD23B, SMARCA5, CTDSPL, RRP15, ELMO1, C4orf46, HINT3, YIPF6, KLF3,
LHFPL3, MAP4K4, PJA2, MEX3A, PHIP, RUBCN, SSPN, PAX8, CCSER2, AAK1, TMPRSS11BNL, MEGF11, TCF4, MTDH, POU4F1, NAA50, RFX7, LARP4B, TLK1, SSTR1, SOX6, WSCD1, BTRC, PPP1CB, HNRNPA3,
STAMBP, BDH2, NUFIP2, KIF24, HYCC1, CREBZF, SPRY3, ZFYVE16, FREM2, MBNL2, KLHL31, YAF2, FBXO33, MXD1, SETD7, SPOPL, KMT2D, ATXN1L, ZFAND5, ZIC1, SEMA3G, LPCAT2, KCNA1, DDX21, TMEM170B,
TYW5, PAQR8, SOX4, XIAP, LRATD1, UBASH3B, SLC35B4, DNM3, BTBD9, THRB, XPO4, FGF5, PGAP1, CREB3L2, MID1, PRKAB2, CELF2, ZNF24, BNC2, NFIA, RUNX1T1, PAG1, GATAD2B, TSHZ2, PI15,
ENPP1, TOR1AIP2, USP46, CADM2, ZFHX4, RIMKLA, ZDHHC21, IGF2BP1, MARCHF3, ADIPOQ, TMEM236, MTMR3, STX17, DCTN5, SLC6A17, VAPB, DUSP19, HS6ST3, MCTS1, SPATS2L, HYCC2, ATP11A, FAT3, SV2B, GPR12,
CERS6, ERICH3, VAPA, MTCL3, PDCD6IP, DLGAP2, BRIP1, PCDH19, HPSE2, GRSF1, PRKX, STRBP, RALGPS1, LNPK

Link: http://www.targetscan.org/cgi-bin/targetscan/vert_70/targetscan.cgi?mirg=hsa-miR-4729
